Disease: disease of metabolism
Species: Danio rerio
Database: Alliance of Genome Resources disease annotations
Description: A disease that involves errors in metabolic processes of building or degradation of molecules.
Identifier: DOID:0014667
Synonyms: metabolic disease; metabolic diseases; thesaurismoses; thesaurismosis
Parent terms: is a Nutritional and Metabolic Diseases
Child terms with annotated genes: mineral metabolism disease (215); acquired metabolic disease (1092); phosphorus metabolism disease (21); lipid metabolism disorder (671); inherited metabolic disorder (2648); Proteostasis Deficiencies (650); Metabolic Bone Diseases (129); Metabolic Skin Diseases (42); Malabsorption Syndromes (88); Water-Electrolyte Imbalance (30); Metabolic Brain Diseases (338); Metabolic Syndrome (23); Acid-Base Imbalance (60); DNA Repair-Deficiency Disorders (156)
Further genes annotated only to more specific terms: 3265
Evidence codes: IEA electronic annotation

Associated genes (233):
- abca1a (ATP binding cassette subfamily A member 1a): implicated via orthology, IEA based on ABCA1 (Hsa)
- abca1b: implicated via orthology, IEA based on ABCA1 (Hsa)
- acaca: marker via orthology, IEA based on Acaca (Rno)
- acadvl (acyl-CoA dehydrogenase very long chain): implicated via orthology, IEA based on Acadvl (Rno)
- acat2: implicated via orthology, IEA based on ACAT2 (Hsa)
- adipoqa: marker via orthology, IEA based on ADIPOQ (Hsa)
- adipoqb: marker via orthology, IEA based on ADIPOQ (Hsa)
- admb: implicated via orthology, IEA based on Adm (Rno)
- adrb2a: implicated via orthology, IEA based on ADRB2 (Hsa)
- adrb2b: implicated via orthology, IEA based on ADRB2 (Hsa)
- agt: marker via orthology, IEA based on Agt (Rno)
- agtr1a: implicated via orthology, IEA based on AGTR1 (Hsa)
- agtr1b: implicated via orthology, IEA based on AGTR1 (Hsa)
- aldh4a1: implicated via orthology, IEA based on PUT2 (Sce)
- aldoaa: marker via orthology, IEA based on Aldoa (Rno)
- aldoab: marker via orthology, IEA based on Aldoa (Rno)
- alpl: marker via orthology, IEA based on ALPL (Hsa)
- amt: implicated via orthology, IEA based on Amt (Rno)
- apcs (amyloid P component, serum): implicated via orthology, IEA based on CRP (Hsa)
- apoa1a: marker via orthology, IEA based on APOA1 (Hsa)
- apoa1b: marker via orthology, IEA based on APOA1 (Hsa)
- apoa4a: implicated via orthology, IEA based on APOA5 (Hsa)
- apoa4b.1: implicated via orthology, IEA based on APOA5 (Hsa)
- apoa4b.2: implicated via orthology, IEA based on APOA5 (Hsa)
- apoba: marker via orthology, IEA based on APOB (Hsa)
- apobb.1: marker via orthology, IEA based on APOB (Hsa)
- apobb.2: marker via orthology, IEA based on APOB (Hsa)
- apom: marker via orthology, IEA based on APOM (Hsa)
- avp: implicated via orthology, IEA based on AVP (Hsa) | marker via orthology, IEA based on Avp (Rno), Oxt (Rno)
- bdnf: marker via orthology, IEA based on BDNF (Hsa)
- bfb: implicated via orthology, IEA based on Cfb (Rno)
- bglap: marker via orthology, IEA based on BGLAP (Hsa)
- bglapl: marker via orthology, IEA based on BGLAP (Hsa)
- c3a.1: marker via orthology, IEA based on C3 (Hsa)
- c3a.2: marker via orthology, IEA based on C3 (Hsa)
- c3a.3: marker via orthology, IEA based on C3 (Hsa)
- c3a.4: marker via orthology, IEA based on C3 (Hsa)
- c3a.6: marker via orthology, IEA based on C3 (Hsa)
- c3b.1: marker via orthology, IEA based on C3 (Hsa)
- c3b.2: marker via orthology, IEA based on C3 (Hsa)
- capn10: implicated via orthology, IEA based on CAPN10 (Hsa)
- ccka: marker via orthology, IEA based on CCK (Hsa)
- cckb: marker via orthology, IEA based on CCK (Hsa)
- ccl35.1: marker via orthology, IEA based on Ccl5 (Rno)
- ccl35.2: marker via orthology, IEA based on Ccl5 (Rno)
- cd36: implicated via orthology, IEA based on CD36 (Hsa), Cd36 (Rno)
- cd40lg: marker via orthology, IEA based on CD40LG (Hsa)
- cfbl: implicated via orthology, IEA based on Cfb (Rno)
- chek2: marker via orthology, IEA based on Chek2 (Rno)
- ciita: implicated via orthology, IEA based on CIITA (Hsa)
- cldn2: marker via orthology, IEA based on Cldn14 (Rno)
- cps1: marker via orthology, IEA based on Cps1 (Rno)
- crp3: implicated via orthology, IEA based on CRP (Hsa)
- crp4: implicated via orthology, IEA based on CRP (Hsa)
- crp5: implicated via orthology, IEA based on CRP (Hsa)
- crp6: implicated via orthology, IEA based on CRP (Hsa)
- crp7: implicated via orthology, IEA based on CRP (Hsa)
- cst3 (cystatin C (amyloid angiopathy and cerebral hemorrhage)): marker via orthology, IEA based on CST3 (Hsa)
- cyba: marker via orthology, IEA based on Cyba (Rno)
- cyp11c1: implicated via orthology, IEA based on CYP11B2 (Hsa)
- cyp27b1: implicated via orthology, IEA based on Cyp27b1 (Rno)
- dio2: implicated via orthology, IEA based on DIO2 (Hsa)
- dkk1a (dickkopf WNT signaling pathway inhibitor 1a): implicated via orthology, IEA based on Dkk1 (Rno)
- dkk1b: implicated via orthology, IEA based on Dkk1 (Rno)
- dldh: implicated via orthology, IEA based on LPD1 (Sce)
- ephx1: implicated via orthology, IEA based on EPHX1 (Hsa)
- ephx2: implicated via orthology, IEA based on Ephx2 (Rno)
- ephx5: implicated via orthology, IEA based on EPHX1 (Hsa)
- eslec: implicated via orthology, IEA based on Reg1a (Rno)
- f3a: marker via orthology, IEA based on F3 (Hsa)
- f3b: marker via orthology, IEA based on F3 (Hsa)
- fabp2: implicated via orthology, IEA based on FABP2 (Hsa)
- fabp4a: marker via orthology, IEA based on FABP4 (Hsa)
- fabp4b: marker via orthology, IEA based on FABP4 (Hsa)
- fas: marker via orthology, IEA based on Fas (Rno)
- fasn: marker via orthology, IEA based on Fasn (Rno)
- fto (FTO alpha-ketoglutarate dependent dioxygenase): implicated via orthology, IEA based on FTO (Hsa)
- g6pc1a.1: marker via orthology, IEA based on G6pc1 (Rno)
- g6pc1b: marker via orthology, IEA based on G6pc1 (Rno)
- g6pd: marker via orthology, IEA based on G6pd (Rno)
- gckr: implicated via orthology, IEA based on GCKR (Hsa)
- ggt1a: marker via orthology, IEA based on GGT1 (Hsa) | implicated via orthology, IEA based on GGT1 (Hsa)
- ggt1b: marker via orthology, IEA based on GGT1 (Hsa) | implicated via orthology, IEA based on GGT1 (Hsa)
- ghrl: implicated via orthology, IEA based on GHRL (Hsa)
- gnas (GNAS complex locus): implicated via orthology, IEA based on GNAS (Hsa)
- gpx3: marker via orthology, IEA based on GPX3 (Hsa)
- gstm.1: implicated via orthology, IEA based on GSTM1 (Hsa)
- gstm.2: implicated via orthology, IEA based on GSTM1 (Hsa)
- hbba2: implicated via orthology, IEA based on HBB (Hsa)
- hdac3: marker via orthology, IEA based on Hdac3 (Rno)
- hgfa: implicated via orthology, IEA based on HGF (Hsa)
- hgfb: implicated via orthology, IEA based on HGF (Hsa)
- hmgcra: implicated via orthology, IEA based on Hmgcr (Rno) | marker via orthology, IEA based on Hmgcr (Rno)
- hmgcrb: implicated via orthology, IEA based on Hmgcr (Rno) | marker via orthology, IEA based on Hmgcr (Rno)
- hmox1a: marker via orthology, IEA based on Hmox1 (Rno)
- hnf4a: implicated via orthology, IEA based on HNF4A (Hsa)
- hp: implicated via orthology, IEA based on Hp (Rno) | marker via orthology, IEA based on HP (Hsa)
- hsd11b1la: marker via orthology, IEA based on HSD11B1 (Hsa); IEA based on Hsd11b1 (Rno) | implicated via orthology, IEA based on HSD11B1 (Hsa)
- hspa8: marker via orthology, IEA based on Hspa8 (Rno)
- icam3: marker via orthology, IEA based on ICAM1 (Hsa)
- igf1: implicated via orthology, IEA based on IGF1 (Hsa) | marker via orthology, IEA based on Igf1 (Rno)
- igf1ra: marker via orthology, IEA based on Igf1r (Rno)
- igf1rb (insulin like growth factor 1b receptor): marker via orthology, IEA based on Igf1r (Rno)
- igf2a: implicated via orthology, IEA based on Igf2 (Rno)
- igf2b: implicated via orthology, IEA based on Igf2 (Rno)
- igfbp2a: marker via orthology, IEA based on IGFBP2 (Hsa)
- igfbp2b: marker via orthology, IEA based on IGFBP2 (Hsa)
- igfbp3 (insulin like growth factor binding protein 3): implicated via orthology, IEA based on IGFBP3 (Hsa)
- il6r: implicated via orthology, IEA based on IL6R (Hsa)
- inppl1a: implicated via orthology, IEA based on INPPL1 (Hsa)
- ins: marker via orthology, IEA based on INS (Hsa)
- insb: marker via orthology, IEA based on INS (Hsa)
- itgav: marker via orthology, IEA based on ITGAV (Hsa)
- kl: marker via orthology, IEA based on Kl (Rno)
- ldha: implicated via orthology, IEA based on Ldh (Dme)
- ldhba: implicated via orthology, IEA based on Ldh (Dme)
- ldhbb: implicated via orthology, IEA based on Ldh (Dme)
- lectin: implicated via orthology, IEA based on Reg1a (Rno)
- lepa: marker via orthology, IEA based on LEP (Hsa), Lep (Rno)
- lepb: marker via orthology, IEA based on LEP (Hsa)
- lepr (leptin receptor): implicated via orthology, IEA based on Lepr (Rno)
- lipg: marker via orthology, IEA based on LIPG (Hsa)
- lmna: implicated via orthology, IEA based on LMNA (Hsa)
- lrp6: implicated via orthology, IEA based on LRP6 (Hsa)
- lrpap1: implicated via orthology, IEA based on LRPAP1 (Hsa)
- lta4h: marker via orthology, IEA based on LTA4H (Hsa)
- mir122: marker via orthology, IEA based on MIR122 (Hsa)
- mtmr9: implicated via orthology, IEA based on MTMR9 (Hsa)
- nampt1 (nicotinamide phosphoribosyltransferase 1): marker via orthology, IEA based on NAMPT (Hsa)
- nampt2 (nicotinamide phosphoribosyltransferase 2): marker via orthology, IEA based on NAMPT (Hsa)
- nampt3.1: marker via orthology, IEA based on NAMPT (Hsa)
- nampt3.2: marker via orthology, IEA based on NAMPT (Hsa)
- nampt4.1: implicated via orthology, IEA based on Nampt (Rno) | marker via orthology, IEA based on NAMPT (Hsa)
- nbn: implicated via orthology, IEA based on NBN (Hsa)
- ngfa: marker via orthology, IEA based on NGF (Hsa)
- ngfb: marker via orthology, IEA based on NGF (Hsa)
- ngly1: implicated via orthology, IEA based on Ngly1 (Rno)
- nos1: marker via orthology, IEA based on Nos1 (Rno)
- nox1: marker via orthology, IEA based on NOX1 (Hsa)
- nppb: marker via orthology, IEA based on NPPB (Hsa)
- npy1r: marker via orthology, IEA based on Npy1r (Rno)
- oxt: implicated via orthology, IEA based on AVP (Hsa) | marker via orthology, IEA based on Avp (Rno), Oxt (Rno)
- p2ry2.3: marker via orthology, IEA based on P2ry2 (Rno)
- pck1: marker via orthology, IEA based on Pck1 (Rno)
- pcp4a: marker via orthology, IEA based on Pcp4 (Rno)
- pcp4b: marker via orthology, IEA based on Pcp4 (Rno)
- pcsk1: marker via orthology, IEA based on Pcsk1 (Rno)
- pdia3: marker via orthology, IEA based on Pdia3 (Rno)
- pfkma: implicated via orthology, IEA based on Pfk (Dme)
- pfkmb: implicated via orthology, IEA based on Pfk (Dme)
- pfkpa: implicated via orthology, IEA based on Pfk (Dme)
- pfkpb: implicated via orthology, IEA based on Pfk (Dme)
- pklr (pyruvate kinase L/R): implicated via orthology, IEA based on Pyk (Dme)
- pkma: implicated via orthology, IEA based on Pyk (Dme)
- pkmb: implicated via orthology, IEA based on Pyk (Dme)
- pla2g4aa: marker via orthology, IEA based on Pla2g4a (Rno)
- pla2g4ab: marker via orthology, IEA based on Pla2g4a (Rno)
- pla2g6: marker via orthology, IEA based on Pla2g6 (Rno)
- plat: marker via orthology, IEA based on PLAT (Hsa)
- pon1: marker via orthology, IEA based on PON1 (Hsa)
- pparaa: marker via orthology, IEA based on Ppara (Rno)
- pparab: marker via orthology, IEA based on Ppara (Rno)
- pparg: implicated via orthology, IEA based on PPARG (Hsa), Pparg (Rno)
- ppargc1a: marker via orthology, IEA based on Ppargc1a (Rno)
- prl: marker via orthology, IEA based on PRL (Hsa)
- prl2: marker via orthology, IEA based on PRL (Hsa)
- ptena: implicated via orthology, IEA based on Pten (Dme)
- ptenb: implicated via orthology, IEA based on Pten (Dme)
- ptgs2a: marker via orthology, IEA based on Ptgs2 (Rno)
- ptgs2b: marker via orthology, IEA based on Ptgs2 (Rno)
- ptpn11a: implicated via orthology, IEA based on Ptpn11 (Mmu)
- rbp4: marker via orthology, IEA based on RBP4 (Hsa)
- ren: marker via orthology, IEA based on Ren (Rno)
- rheb: implicated via orthology, IEA based on Rheb (Dme)
- rhebl1: implicated via orthology, IEA based on Rheb (Dme)
- scd: marker via orthology, IEA based on Scd (Rno)
- scdb: marker via orthology, IEA based on Scd (Rno)
- scg3: implicated via orthology, IEA based on SCG3 (Hsa)
- sele: marker via orthology, IEA based on SELP (Hsa)
- selp: marker via orthology, IEA based on SELP (Hsa)
- serpina7: implicated via orthology, IEA based on SERPINA12 (Hsa)
- serpine1: implicated via orthology, IEA based on Serpine1 (Rno)
- shbg: marker via orthology, IEA based on SHBG (Hsa)
- si:ch211-125e6.11: implicated via orthology, IEA based on Reg1a (Rno)
- si:ch211-125e6.12: implicated via orthology, IEA based on Reg1a (Rno)
- si:ch211-125e6.13: implicated via orthology, IEA based on Reg1a (Rno)
- si:ch211-125e6.14: implicated via orthology, IEA based on Reg1a (Rno)
- si:ch211-125e6.5: implicated via orthology, IEA based on Reg1a (Rno)
- si:ch211-186e20.7: implicated via orthology, IEA based on SERPINA12 (Hsa)
- si:ch73-236c18.3: implicated via orthology, IEA based on GGT1 (Hsa) | marker via orthology, IEA based on GGT1 (Hsa)
- si:ch73-59p9.2: implicated via orthology, IEA based on GGT1 (Hsa) | marker via orthology, IEA based on GGT1 (Hsa)
- si:dkey-222h21.12: implicated via orthology, IEA based on GGT1 (Hsa) | marker via orthology, IEA based on GGT1 (Hsa)
- si:dkey-241l7.2: implicated via orthology, IEA based on Reg1a (Rno)
- si:dkey-241l7.4: implicated via orthology, IEA based on Reg1a (Rno)
- si:dkey-241l7.5 (si:dkey-241l7.5): implicated via orthology, IEA based on Reg1a (Rno)
- si:dkey-241l7.6: implicated via orthology, IEA based on Reg1a (Rno)
- slc26a4: marker via orthology, IEA based on Slc26a4 (Rno)
- slc34a1b (solute carrier family 34 member 1b): marker via orthology, IEA based on Slc34a1 (Rno)
- slc4a1a: marker via orthology, IEA based on Slc4a1 (Rno)
- slc4a1b (solute carrier family 4 member 1b (Diego blood group)): marker via orthology, IEA based on Slc4a1 (Rno)
- slc4a2a: marker via orthology, IEA based on Slc4a2 (Rno)
- slc4a2b: marker via orthology, IEA based on Slc4a2 (Rno)
- slc5a1 (solute carrier family 5 member 1): implicated via orthology, IEA based on SLC5A1 (Hsa)
- smarcc1a: marker via orthology, IEA based on SMARCC1 (Hsa)
- smarcc1b: marker via orthology, IEA based on SMARCC1 (Hsa)
- soat2: implicated via orthology, IEA based on SOAT2 (Hsa)
- srebf1: marker via orthology, IEA based on Srebf1 (Rno) | implicated via orthology, IEA based on SREBF1 (Hsa)
- tfa: marker via orthology, IEA based on TF (Hsa)
- tgfb1a: marker via orthology, IEA based on Tgfb1 (Rno)
- thbd: marker via orthology, IEA based on THBD (Hsa)
- tjp2a (tight junction protein 2a (zona occludens 2)): implicated via orthology, IEA based on TJP2 (Hsa)
- tjp2b: implicated via orthology, IEA based on TJP2 (Hsa)
- tnfa: marker via orthology, IEA based on Tnf (Rno)
- tnfrsf1a: implicated via orthology, IEA based on TNFRSF1A (Hsa)
- trpv4: implicated via orthology, IEA based on TRPV4 (Hsa)
- ucp2: marker via orthology, IEA based on Ucp2 (Rno)
- ucp3: marker via orthology, IEA based on Ucp3 (Rno)
- vcam1b: marker via orthology, IEA based on Vcam1 (Rno)
- vegfaa: marker via orthology, IEA based on VEGFA (Hsa)
- vegfab: marker via orthology, IEA based on VEGFA (Hsa)
- vwf: marker via orthology, IEA based on VWF (Hsa)
- ythdf1: implicated via orthology, IEA based on PHO92 (Sce)
- ythdf2: implicated via orthology, IEA based on PHO92 (Sce)
- ythdf3: implicated via orthology, IEA based on PHO92 (Sce)
- ywhabl: marker via orthology, IEA based on Ywhaz (Rno)
- ywhaqa: marker via orthology, IEA based on Ywhaz (Rno)
- ywhaqb: marker via orthology, IEA based on Ywhaz (Rno)
- zbtb16a: implicated via orthology, IEA based on Zbtb16 (Rno)
- zgc:113828: implicated via orthology, IEA based on SERPINA12 (Hsa)
- zgc:172053: implicated via orthology, IEA based on Reg1a (Rno)
- zgc:174259: implicated via orthology, IEA based on SERPINA12 (Hsa)
- zgc:174260: implicated via orthology, IEA based on SERPINA12 (Hsa)
- zgc:64002: marker via orthology, IEA based on Nnmt (Rno)
